glyburide
Homo sapiens, DSigDB

Evidence: approved drug, ChEMBL activity

Targets (4):
- CYP2D6 (cytochrome P450 family 2 subfamily D member 6 (gene/pseudogene)): AC50 10000.0 nM; Potency 10000.0 nM
- CYP2C9 (cytochrome P450 family 2 subfamily C member 9): Potency 7943.3 nM; Potency 2511.9 nM; AC50 7943.28 nM
- CYP2C19 (cytochrome P450 family 2 subfamily C member 19): AC50 10000.0 nM; Potency 10000.0 nM
- CYP3A4 (cytochrome P450 family 3 subfamily A member 4): Potency 3981.1 nM; AC50 10000.0 nM; Potency 10000.0 nM; AC50 3981.07 nM
